Gene list: UTSCC40
Species: Homo sapiens
Database: Enrichr library Tissue Protein Expression from ProteomicsDB
Set type: proteins with high abundance in a cell line or tissue by mass spectrometry
Resource: https://www.proteomicsdb.org/

Genes (301):
SLC39A13, TMPRSS9, CLRN2, UBOX5, PORCN, MSMO1, CYP2S1, OR51F2, ZNF7, SLC35A2, GBP6, RANBP6, ZNF146, AURKB, NOPCHAP1, ZNF563, CTAG1A, NKAIN1, NPSR1, SLC22A14, CDCA8, GADD45B, FADS1, FIRRM, NTSR1,
ZNF875, SACK1D, NUP85, INCENP, TRDN, TAS1R3, ZNF322, ELOVL7, TRBC1, BAG6, ANKRD36B, CERS5, CDK10, DSG1, ATP5MC1, DUSP1, BMPR2, ADAMTS8, ABCG5, U2AF1L4, TESK1, CASTOR3P, IFNAR2, CCDC122, GDF9,
RBM28, NCAPD3, SLC67A1, GCNT2, ITGAD, ZNF248, ANXA2P2, AMPD1, NANOS1, BMP2KL, ALDH1A3, MKX, ACVR2A, URB1, WLS, DUS4L, MMP1, BRAT1, HDIP1, MORN1, RFPL1, DOP1B, LILRA1, SLC16A2, ALG10,
JAK1, TAL1, AMIGO3, RPTOR, G6PC3, ZXDC, SLC44A3, PEX3, SH2D6, OR10X1, CNNM1, TMPRSS11F, LIMK1, MAP3K4, ZFAND2A, VGLL3, HILPDA, CIP2A, MAGEB6, FIBCD1, SYVN1, UTP20, FGFR2, TIMM23B, FITM2,
KRT37, KCNA1, GPR107, GPAA1, ZFYVE26, UQCRFS1P1, TEC, CSDE1, AACS, VAV2, PRRG2, WNK3, SLC35E1, DYM, ELMOD1, PIGN, GHDC, ZNF26, PLPP6, SLC25A40, HLA-B, SNRNP25, NECAB2, DHRS12, MTLN,
BCAR1, EXOC6, DYDC2, PDCL2, MPP2, MNAT1, MAP3K2, ATP5MC3, SYCP2L, SLC1A3, ARF3, TM4SF20, SACK1C, TSKS, COL17A1, MAP2K5, CCDC24, EPHA7, RIN1, ENDOD1, TMEM165, MAGEB1, SRRD, TRAF7, ALG2,
ARK2C, KIF13B, CYP2A13, AIG1, NKX6-1, HIP1R, PPP4R1L, ANKRD11, ZNF805, GUSBP1, ZNF865, ERAP2, LRFN5, ORC5, MMP14, GPR55, TRIM54, ZBTB45, CDH19, CHCHD6, TMEM161A, TGFBR1, ZNF10, IKBKE, SMPDL3B,
KRABD1, KRT31, SRD5A3, ALG8, ERFE, POU4F2, LSM14A, IL7R, SLC39A5, LRRC61, KCND3, NKX6-3, HMHB1, MINDY4B, KRT80, RGL2, MRTO4, NLK, EGFL7, CKLF, ASH1L, SERPINA12, CACNG7, TNFRSF11A, MZT2A,
SIK1, FANCA, GRSF1, DOLK, USP17L7, SLC25A29, CDIPT, ZBTB25, BEND2, IFIT1, MACO1, ARTN, RPP21, EVI2A, CCNQ, DEF8, PCDHGA3, HMCN1, CSTL1, PRSS53, DSE, PAGE5, BBIP1, SLC1A2, RTTN,
TMEM101, PKIB, ZNF140, FAM90A2P, ARIH2, CTC1, TESK2, UBE3B, MAP4K2, SLC25A22, IRAK4, SCAP, NFKBIL1, EML6, SYCP1, PHKG2, CRTAP, ZFP3, DCT, SLC15A4, KIF16B, MTRFR, RAB17, RIC8A, SH3RF3,
C5orf52, KRT81, CIMIP1, RAET1G, OR52Z1, SYNM, PMCH, EIF2AK1, ATAD3B, CLK2, HACD2, ZNF266, TADA2A, RXFP3, PAQR7, RORB, MAP3K11, INSC, SERTAD4, OAS2, SV2C, MAGEA6, DERL2, SPTA1, MAGEA11,
CHRNB4, ZNF581, RHBDD2, TGFBR2, CDKN3, UBIAD1, ALG6, ANGEL1, MRPL27, COX15, THRA, SPATA12, SLC38A2, KLHL6, DORIP1, MMS22L, DPYSL5, ZNF252P-AS1, GRK3, MLST8, TGFA, PITX2, FAR1, EIF2B4, EYS,
CDR2
